Compounds and their targets, Probes & Drugs
Organism: Homo sapiens
Each line gives the genes, then the name.

POL (biochemical pActivity 9.41; cellular pActivity 8.02) -> MK-4965
POL (biochemical pActivity 9.46); CYP3A4 (biochemical pActivity 5.12); CYP2D6 (biochemical pActivity 4.5) -> PD095742
POL (biochemical pActivity 9.48) -> XM-323
POL (biochemical pActivity 9.48); PMII (biochemical pActivity 7.52); GAG-POL (modulator) -> JE-2147
POL (biochemical pActivity 9.52) -> Inhibitor Bea428
POL (biochemical pActivity 9.52) -> AG-1350
POL (biochemical pActivity 9.55); GAG-POL (inhibitor) -> MOZENAVIR
POL (biochemical pActivity 9.62) -> Magnesium
POL (biochemical pActivity 9.65) -> PD004380
POL (biochemical pActivity 9.66) -> A-75925
POL (biochemical pActivity 9.74) -> L 756423
POL (biochemical pActivity 9.89) -> Sandramycin
POL (cellular pActivity 4.96) -> IDX899
POL (cellular pActivity 5.92) -> NSC-380292
POL (cellular pActivity 6.86); PPIA (cellular pActivity 6.78) -> [(40-OH)MeLeu]4-Cyclosporin A
POL (cellular pActivity 7.2) -> PD004349
POL (cellular pActivity 7.29) -> CGP-70726
POL (inhibitor) -> Racivir
POL (inhibitor, negative allosteric modulator; biochemical pActivity 7.48; drug target); KCNH2 (cellular pActivity 4.06); GAG-POL (inhibitor) -> DORAVIRINE
POL (inhibitor; biochemical pActivity 5.28; drug target); GAG-POL (modulator) -> Atevirdine
POL (inhibitor; biochemical pActivity 6.63; drug target); GAG-POL (inhibitor) -> DAPIVIRINE
POL (inhibitor; biochemical pActivity 6.8; drug target); GAG-POL (inhibitor) -> LERSIVIRINE
POL (inhibitor; biochemical pActivity 6.8; drug target); GAG-POL (modulator) -> ELVUCITABINE
POL (inhibitor; biochemical pActivity 7.21; drug target); GAG-POL (inhibitor) -> CAPRAVIRINE
POL (inhibitor; biochemical pActivity 7.4; drug target); GAG-POL (modulator) -> EMIVIRINE
POL (inhibitor; biochemical pActivity 7.77; drug target) -> BILR 355
POL (inhibitor; biochemical pActivity 8.22; drug target); GAG-POL (inhibitor) -> TELINAVIR
POL (inhibitor; covalent) -> PD195113
POL (inhibitor; drug target) -> DEXELVUCITABINE
POL (inhibitor; drug target) -> Rovafovir etalafenamide
POL (inhibitor; drug target); GAG-POL (inhibitor) -> FOSAMPRENAVIR
POL (inhibitor; drug target); GAG-POL (inhibitor) -> CENSAVUDINE
POL (inhibitor; drug target); GAG-POL (inhibitor); TAS2R39 (agonist) -> TENOFOVIR ALAFENAMIDE
POL (inhibitor; drug target); GAG-POL (modulator) -> APRICITABINE
POL (inhibitor; drug target); GAG-POL (modulator) -> AMDOXOVIR
POLA (biochemical pActivity 4.32) -> CATALPOL
POLA (biochemical pActivity 6.05); TERT (cellular pActivity 6.8) -> PD119258
POLB (biochemical pActivity 4.0) -> WAY-603899
POLB (biochemical pActivity 4.0) -> WAY-615136
POLB (biochemical pActivity 4.0) -> WAY-625827
